PMC8236808-Table 2.xlsx-EGFR-Mutant SCC-Gene EGFR
Homo sapiens, Enrichr library Rummagene kinases

Study: PMC8236808
Set type: gene sets mined from supplementary tables of open-access papers
Resource: https://rummagene.com/

Genes (155):
ZNF217, ARID1A, MDM2, VHL, TERT, RELN, SPRED1, HDAC2, RECQL4, CDKN1A, PLAG1, TP53, AR, CDK4, JAK1, EIF1AY, CHD8, HSPH1, FGFR3, MYCL, CBL, DENND1A, CSF1R, ZNF703, TTF1,
SMARCB1, GSTM4, NFE2L2, ATRX, RUNX1, ARID2, KRAS, XPC, AXL, SDHA, NF1, PARP1, ROS1, NOTCH1, TNFSF11, SEPTIN9, IFNG, CTCF, RAF1, CHEK1, CUX1, NTRK2, MDM4, KDR, QKI,
AKT2, ERCC3, ERBB4, CDK12, NAT1, STK11, PBRM1, SRC, NF2, DICER1, FANCI, CYP2A13, CCN6, CYP2A7, NTRK3, AFDN, NOTCH2, AMER1, FBXW7, PPP2R1A, CDKN2A, BUB1B, MITF, NTRK1, BIRC3,
CASP8, TAP2, KITLG, FLT1, ERCC5, EGFR, MAP4K3, GNAQ, ADGRB3, DOT1L, ASCL4, PMS1, GATA2, APC, HGF, IDH2, SOX2, MLLT3, MCL1, MAP3K4, ARID1B, ARAF, MYCLP1, PMS2, PALB2,
BRAF, THADA, FGFR4, LRP1B, PIK3R2, NPM1, ERBB2, STAG2, GRM8, PHOX2B, NSD1, PREX2, TGFBR2, BMPR1A, FGFR2, PIK3CA, RICTOR, TSC2, FLT4, GATA6, RET, GRIN2A, WRN, EPCAM, BRCA1,
MET, SOX1, MLH3, PTEN, PALLD, BRCA2, MED12, RB1, WAS, AXIN2, PLCB4, HDAC9, RPTOR, ATR, TPMT, KDM5A, NAT2, CYP2A6, CREBBP, PKHD1, CTNNB1, EMSY, WT1, IL7R, ATM,
BLM, EIF1AX, EXT2, MTOR, ETV6
